GO term: regulation of autophagy of mitochondrion
Species: Macaca mulatta
Database: Gene Ontology annotations
Description: Any process that modulates the frequency, rate or extent of mitochondrion degradation by an autophagic process.
Identifier: GO:1903146
Parent terms: is a regulation of autophagy
Regulates: regulates autophagy of mitochondrion
Child terms with annotated genes: regulation of mitophagy (31); negative regulation of autophagy of mitochondrion (7); positive regulation of autophagy of mitochondrion (18)
Aspect: biological process
Evidence codes: IEA electronic annotation

Genes annotated directly (1):
- HTRA2 (HtrA serine peptidase 2): involved in, IEA

Further genes annotated to more specific terms (31):
VPS13D VPS13C HTT PINK1 TOMM7 USP30 DNM1L CERS1 SREBF1 CAMKK2 CTTN FKBP8 EIF2AK1 FBXW7 VDAC1 HK2 ATP5IF1 PARL HUWE1 FBXO7 MUL1 PPTC7 HDAC6 TSPO DELE1
PRKN SLC25A4 BNIP3L UBE2A FBXL4 AMBRA1
